# L-tryptophan 2,3-dioxygenase activity

Organism: Candida albicans SC5314
Source: Gene Ontology annotations
Aspect: molecular function
Evidence codes: ISA sequence alignment; ISS sequence or structural similarity

Catalysis of the reaction: L-tryptophan + O2 = N-formyl-L-kynurenine.

Genes annotated directly (1):
- CAALFM_C500800CA (dioxygenase): enables, ISS PMID:15728502; ISA PMID:17425674

Identifier: GO:0004833
Synonyms: indoleamine-pyrrole 2,3-dioxygenase activity; tryptophan 2,3-dioxygenase activity
Parent terms: is a oxidoreductase activity, acting on single donors with incorporation of molecular oxygen, incorporation of two atoms of oxygen
